Juvenile Polyp
Homo sapiens, Harmonizome dataset DisGeNET Gene-Disease Associations

Link: https://www.disgenet.org/browser/0/1/0/C0221273
Set type: disease
Association: gene-disease associations curated from genetic association studies
Measurement: genetic association by data aggregation from genome-wide association and other genetic association studies

Genes (15):
PTEN SLC12A9 SMAD4 ODC1 TP53 BMPR1A APC MUC5AC DICER1 MT-CO2 CDKN1A PTGS2 CDKN3 CTNNB1 CDX2
